Therapeutic Target Database, successful target

Drugs by highest clinical status
Approved: Satumomab Pendetide (binder)


Target: Tumor-associated glycoprotein 72 (TAG-72)
